Organism: Homo sapiens
Source: miEAA, miRWalk GO mature

microRNAs (11):
- hsa-miR-1229-3p
- hsa-miR-137-3p
- hsa-miR-155-5p
- hsa-miR-193b-3p
- hsa-miR-20a-5p
- hsa-miR-23b-3p
- hsa-miR-26b-5p
- hsa-miR-335-5p
- hsa-miR-500a-5p
- hsa-miR-744-5p
- hsa-miR-92b-3p

microRNA set: GO0033169 histone h3 k9 demethylation
